microRNA set: Fosl2
Species: Mus musculus
Database: miEAA, NPInter mature

microRNAs (33):
- mmu-miR-130a-3p
- mmu-miR-130b-3p
- mmu-miR-130c
- mmu-miR-15a-3p
- mmu-miR-15b-3p
- mmu-miR-16-1-3p
- mmu-miR-1907
- mmu-miR-1930-5p
- mmu-miR-1943-5p
- mmu-miR-195a-5p
- mmu-miR-195b
- mmu-miR-1970
- mmu-miR-19a-3p
- mmu-miR-19b-3p
- mmu-miR-25-3p
- mmu-miR-294-3p
- mmu-miR-301a-3p
- mmu-miR-301b-3p
- mmu-miR-32-5p
- mmu-miR-322-3p
- mmu-miR-363-3p
- mmu-miR-367-3p
- mmu-miR-497a-5p
- mmu-miR-503-3p
- mmu-miR-599
- mmu-miR-6341
- mmu-miR-6342
- mmu-miR-6353
- mmu-miR-6389
- mmu-miR-6419
- mmu-miR-721
- mmu-miR-92a-3p
- mmu-miR-92b-3p
